# Elephantiasis

Organism: Homo sapiens
Source: DisGeNET, all sources
Class: Disease or Syndrome

Score below 0.1, mostly text-mined (6):
EDN1, HGF, IGHG3, TNFRSF1B, GGTLC1, LOC102724197

UMLS: C0013882
